# negative regulation of apoptotic process in bone marrow cell (GO:0071866)

Organism: Homo sapiens
Source: miEAA, GO Annotations indirect mature

microRNAs (6):
hsa-miR-193b-3p, hsa-miR-218-5p, hsa-miR-34a-5p, hsa-miR-34c-3p, hsa-miR-449a, hsa-miR-452-5p
